GO term: positive regulation of MHC class II biosynthetic process
Species: Danio rerio
Database: Gene Ontology annotations
Description: Any process that activates or increases the frequency, rate or extent of the chemical reactions and pathways resulting in the formation of MHC class II.
Identifier: GO:0045348
Synonyms: positive regulation of major histocompatibility complex class II biosynthesis; positive regulation of major histocompatibility complex class II biosynthetic process; positive regulation of MHC class II anabolism; positive regulation of MHC class II biosynthesis; positive regulation of MHC class II formation; positive regulation of MHC class II synthesis
Parent terms: is a positive regulation of macromolecule biosynthetic process; is a regulation of MHC class II biosynthetic process
Regulates: positively regulates MHC class II biosynthetic process
Aspect: biological process
Evidence codes: IBA biological aspect of ancestor

Genes annotated directly (1):
- ciita (class II, major histocompatibility complex, transactivator): involved in, IBA
